MSS51 (Homo sapiens): relations recorded in MSigDB transcription factor motif sets

MSS51 has its expression controlled by IRF1; MYOD1; NF1; PITX2; REPIN1; SMAD3; TFAP4; UBP1; ZEB1.